Set: 16574750-SuppTable1
Species: Homo sapiens
Database: Harmonizome dataset GeneSigDB Published Gene Signatures
Study: PMID:16574750
Link: http://genesigdb.org/genesigdb/signaturedetail.jsp?signatureId=16574750-SuppTable1
Set type: PubMedID
Association: gene-PubMedID associations by PubMedID of publication reporting gene signature
Measurement: association by data aggregation

Genes (43):
- ACSL1 (acyl-CoA synthetase long chain family member 1)
- AMD1 (adenosylmethionine decarboxylase 1)
- ANGPTL1 (angiopoietin like 1)
- CEBPA (CCAAT enhancer binding protein alpha)
- CHI3L2 (chitinase 3 like 2)
- CKS2 (CDC28 protein kinase regulatory subunit 2)
- COPS8 (COP9 signalosome subunit 8)
- CXCL13 (C-X-C motif chemokine ligand 13)
- DCN (decorin)
- DCXR (dicarbonyl and L-xylulose reductase)
- EDNRB (endothelin receptor type B)
- ENPP5 (ectonucleotide pyrophosphatase/phosphodiesterase family member 5)
- FAM20A (FAM20A golgi associated secretory pathway pseudokinase)
- FKBP5 (FKBP prolyl isomerase 5)
- FPR1 (formyl peptide receptor 1)
- GLUL (glutamate-ammonia ligase)
- GPX3 (glutathione peroxidase 3)
- H2AC6 (H2A clustered histone 6)
- HIPK2 (homeodomain interacting protein kinase 2)
- HS3ST2 (heparan sulfate-glucosamine 3-sulfotransferase 2)
- HSD11B1 (hydroxysteroid 11-beta dehydrogenase 1)
- IBSP (integrin binding sialoprotein)
- ID1 (inhibitor of DNA binding 1)
- IL1R2 (interleukin 1 receptor type 2)
- ITGA10 (integrin subunit alpha 10)
- KYNU (kynureninase)
- LAMA2 (laminin subunit alpha 2)
- MAOA (monoamine oxidase A)
- MT1E (metallothionein 1E)
- MT1F (metallothionein 1F)
- MT1G (metallothionein 1G)
- MT1X (metallothionein 1X)
- NEBL (nebulette)
- NRCAM (neuronal cell adhesion molecule)
- RUNX2 (RUNX family transcription factor 2)
- SERPINF1 (serpin family F member 1)
- SNED1 (sushi, nidogen and EGF like domains 1)
- SORBS1 (sorbin and SH3 domain containing 1)
- SRPX (sushi repeat containing protein X-linked)
- TIMP4 (TIMP metallopeptidase inhibitor 4)
- TLR2 (toll like receptor 2)
- TMEM38B (transmembrane protein 38B)
- ZBTB16 (zinc finger and BTB domain containing 16)
